Kinase: CSNK1G1 (casein kinase 1 gamma 1)
Species: Homo sapiens
Database: KEA3, PhosphoNetworks.rawKSI library
Content: substrates found on protein microarrays (PhosphoNetworks)

Substrates (123):
- ABI2 (abl interactor 2)
- AEBP2 (AE binding protein 2)
- AGER (advanced glycosylation end-product specific receptor)
- ANKS1A (ankyrin repeat and sterile alpha motif domain containing 1A)
- ASAP3 (ArfGAP with SH3 domain, ankyrin repeat and PH domain 3)
- ATF6 (activating transcription factor 6)
- ATP2A2 (ATPase sarcoplasmic/endoplasmic reticulum Ca2+ transporting 2)
- BCL3 (BCL3 transcription coactivator)
- BFAR (bifunctional apoptosis regulator)
- BMX (BMX non-receptor tyrosine kinase)
- C22orf31 (chromosome 22 open reading frame 31)
- CCDC25 (coiled-coil domain containing 25)
- CCM2 (CCM2 scaffold protein)
- CHGB (chromogranin B)
- CIAO1 (cytosolic iron-sulfur assembly component 1)
- CKM (creatine kinase, M-type)
- CSRP1 (cysteine and glycine rich protein 1)
- CSRP3 (cysteine and glycine rich protein 3)
- CSTF2T (cleavage stimulation factor subunit 2 tau variant)
- CTTN (cortactin)
- DDX4 (DEAD-box helicase 4)
- EIF4B (eukaryotic translation initiation factor 4B)
- EIF4H (eukaryotic translation initiation factor 4H)
- ERCC6L (ERCC excision repair 6 like DNA helicase)
- ETF1 (eukaryotic translation termination factor 1)
- ETS1 (ETS proto-oncogene 1, transcription factor)
- EXOSC7 (exosome component 7)
- EZH1 (enhancer of zeste 1 polycomb repressive complex 2 subunit)
- FOXN3 (forkhead box N3)
- GADD45A (growth arrest and DNA damage inducible alpha)
- GPBP1L1 (GC-rich promoter binding protein 1 like 1)
- HCLS1 (hematopoietic cell-specific Lyn substrate 1)
- HEXIM2 (HEXIM P-TEFb complex subunit 2)
- HHAT (hedgehog acyltransferase)
- HK2 (hexokinase 2)
- HLCS (holocarboxylase synthetase)
- HNRNPK (heterogeneous nuclear ribonucleoprotein K)
- HSFX1 (heat shock transcription factor family, X-linked 1)
- HSFY1 (heat shock transcription factor Y-linked 1)
- IKZF2 (IKAROS family zinc finger 2)
- IRF3 (interferon regulatory factor 3)
- JAZF1 (JAZF zinc finger 1)
- KHDRBS2 (KH RNA binding domain containing, signal transduction associated 2)
- KHDRBS3 (KH RNA binding domain containing, signal transduction associated 3)
- KLF4 (KLF transcription factor 4)
- LAS1L (LAS1 like ribosome biogenesis factor)
- LIG1 (DNA ligase 1)
- LSM3 (LSM3 homolog, U6 small nuclear RNA and mRNA degradation associated)
- LUZP1 (leucine zipper protein 1)
- MAGEB6 (MAGE family member B6)
- MAPK1 (mitogen-activated protein kinase 1)
- MDM4 (MDM4 regulator of p53)
- MEIS2 (Meis homeobox 2)
- METTL3 (methyltransferase 3, N6-adenosine-methyltransferase complex catalytic subunit)
- MLX (MAX dimerization protein MLX)
- MRPL36 (mitochondrial ribosomal protein L36)
- MYRF (myelin regulatory factor)
- NACC2 (NACC family member 2)
- NBPF3 (NBPF member 3)
- NCBP2 (nuclear cap binding protein subunit 2)
- NCOA4 (nuclear receptor coactivator 4)
- NDUFB4 (NADH:ubiquinone oxidoreductase subunit B4)
- NEUROD1 (neuronal differentiation 1)
- NFATC3 (nuclear factor of activated T cells 3)
- NFATC4 (nuclear factor of activated T cells 4)
- NNT (nicotinamide nucleotide transhydrogenase)
- NOC2L (NOC2 like nucleolar associated transcriptional repressor)
- NPM1 (nucleophosmin 1)
- NR1D1 (nuclear receptor subfamily 1 group D member 1)
- OLIG3 (oligodendrocyte transcription factor 3)
- PAGE4 (PAGE family member 4)
- PAXBP1 (PAX3 and PAX7 binding protein 1)
- PITX1 (paired like homeodomain 1)
- PMS2P3 (PMS1 homolog 2, mismatch repair system component pseudogene 3)
- POP7 (POP7 ribonuclease P/MRP subunit)
- PPIE (peptidylprolyl isomerase E)
- PPP1R13L (protein phosphatase 1 regulatory subunit 13 like)
- PRKAR1A (protein kinase cAMP-dependent type I regulatory subunit alpha)
- PRPF8 (pre-mRNA processing factor 8)
- PTTG1 (PTTG1 regulator of sister chromatid separation, securin)
- RAB2A (RAB2A, member RAS oncogene family)
- RBM12 (RNA binding motif protein 12)
- RBM17 (RNA binding motif protein 17)
- RBM46 (RNA binding motif protein 46)
- RBPMS (RNA binding protein, mRNA processing factor)
- RFX3 (regulatory factor X3)
- RHOXF2 (Rhox homeobox family member 2)
- RNF115 (ring finger protein 115)
- RNH1 (ribonuclease/angiogenin inhibitor 1)
- RPA2 (replication protein A2)
- RUNX1T1 (RUNX1 partner transcriptional co-repressor 1)
- RUVBL1 (RuvB like AAA ATPase 1)
- RXRG (retinoid X receptor gamma)
- SARS1 (seryl-tRNA synthetase 1)
- SLC4A1AP (solute carrier family 4 member 1 adaptor protein)
- SMARCE1 (SWI/SNF related BAF chromatin remodeling complex subunit E1)
- SNRNP70 (small nuclear ribonucleoprotein U1 subunit 70)
- SOX9 (SRY-box transcription factor 9)
- SRSF10 (serine and arginine rich splicing factor 10)
- SRXN1 (sulfiredoxin 1)
- SUFU (SUFU negative regulator of hedgehog signaling)
- TADA3 (transcriptional adaptor 3)
- TAF5L (TATA-box binding protein associated factor 5 like)
- TEAD3 (TEA domain transcription factor 3)
- TERF1 (telomeric repeat binding factor 1)
- TERF2IP (TERF2 interacting protein)
- TFAP2B (transcription factor AP-2 beta)
- TOX (thymocyte selection associated high mobility group box)
- TRIP10 (thyroid hormone receptor interactor 10)
- UBE2A (ubiquitin conjugating enzyme E2 A)
- UBXN1 (UBX domain protein 1)
- UPK3A (uroplakin 3A)
- WDR45B (WD repeat domain 45B)
- XPA (XPA, DNA damage recognition and repair factor)
- XPO1 (exportin 1)
- XRCC4 (X-ray repair cross complementing 4)
- ZCCHC14 (zinc finger CCHC-type containing 14)
- ZCCHC8 (zinc finger CCHC-type containing 8)
- ZIM2 (zinc finger imprinted 2)
- ZNF396 (zinc finger protein 396)
- ZNF397 (zinc finger protein 397)
- ZNF428 (zinc finger protein 428)
- ZYX (zyxin)
